Organism: Gallus gallus
Source: Gene Ontology annotations
Aspect: biological process
Evidence codes: IBA biological aspect of ancestor; IEA electronic annotation; ISS sequence or structural similarity

Genes annotated directly (5):
- NTRK3 (neurotrophic receptor tyrosine kinase 3): involved in, IBA
- ACAP2 (ArfGAP with coiled-coil, ankyrin repeat and PH domains 2): involved in, ISS
- CIB1 (calcium and integrin binding family member 1): involved in, IEA
- NTRK1 (neurotrophic receptor tyrosine kinase 1): involved in, IBA; IEA
- STMN2 (stathmin 2): involved in, ISS; IEA

Further genes annotated to more specific terms (5):
- BDNF (brain derived neurotrophic factor)
- NGF
- KIDINS220 (kinase D-interacting substrate 220kDa)
- SHOC2 (SHOC2, leucine rich repeat scaffold protein)
- NTRK2 (neurotrophic receptor tyrosine kinase 2)

GO term: cellular response to nerve growth factor stimulus
A process that results in a change in state or activity of a cell (in terms of movement, secretion, enzyme production, gene expression, etc.) as a result of a nerve growth factor stimulus.
Identifier: GO:1990090
Synonyms: cellular response to NGF
Parent terms: is a cellular response to growth factor stimulus; is a response to nerve growth factor
Child terms with annotated genes: nerve growth factor signaling pathway (5); cellular response to brain-derived neurotrophic factor stimulus (1)
